disease of metabolism
Drosophila melanogaster, Alliance of Genome Resources disease annotations

A disease that involves errors in metabolic processes of building or degradation of molecules.

Identifier: DOID:0014667
Synonyms: metabolic disease; metabolic diseases; thesaurismoses; thesaurismosis
Parent terms: is a Nutritional and Metabolic Diseases
Child terms with annotated genes: mineral metabolism disease (176); acquired metabolic disease (733); phosphorus metabolism disease (14); lipid metabolism disorder (511); inherited metabolic disorder (1833); Proteostasis Deficiencies (342); Metabolic Bone Diseases (95); Metabolic Skin Diseases (32); Malabsorption Syndromes (40); Water-Electrolyte Imbalance (24); Metabolic Brain Diseases (305); Metabolic Syndrome (26); Acid-Base Imbalance (38); DNA Repair-Deficiency Disorders (92)
Further genes annotated only to more specific terms: 2141
Evidence codes: IEA electronic annotation

Associated genes (147):
- 14-3-3zeta (14-3-3zeta): marker via orthology, IEA based on Ywhaz (Rno)
- Acadvl (Acyl-CoA dehydrogenase very long chain): implicated via orthology, IEA based on Acadvl (Rno)
- Acat2 (Acetyl-CoA acetyltransferase 2): implicated via orthology, IEA based on ACAT2 (Hsa)
- ACC (Acetyl-CoA carboxylase): marker via orthology, IEA based on Acaca (Rno)
- Ace (Acetylcholine esterase): marker via orthology, IEA based on BCHE (Hsa)
- Ae2 (Anion exchanger 2): marker via orthology, IEA based on Slc4a1 (Rno), Slc4a2 (Rno)
- Ald1 (Aldolase 1): marker via orthology, IEA based on Aldoa (Rno)
- Ald2 (Aldolase 2): marker via orthology, IEA based on Aldoa (Rno)
- Alp1 (Alkaline phosphatase 1): marker via orthology, IEA based on ALPL (Hsa)
- Alp10 (Alkaline phosphatase 10): marker via orthology, IEA based on ALPL (Hsa)
- Alp11 (Alkaline phosphatase 11): marker via orthology, IEA based on ALPL (Hsa)
- Alp12 (Alkaline phosphatase 12): marker via orthology, IEA based on ALPL (Hsa)
- Alp2 (Alkaline phosphatase 2): marker via orthology, IEA based on ALPL (Hsa)
- Alp5 (Alkaline phosphatase 5): marker via orthology, IEA based on ALPL (Hsa)
- Alp6 (Alkaline phosphatase 6): marker via orthology, IEA based on ALPL (Hsa)
- Alp7 (Alkaline phosphatase 7): marker via orthology, IEA based on ALPL (Hsa)
- Alp8 (Alkaline phosphatase 8): marker via orthology, IEA based on ALPL (Hsa)
- Alp9 (Alkaline phosphatase 9): marker via orthology, IEA based on ALPL (Hsa)
- arr (arrow): implicated via orthology, IEA based on LRP6 (Hsa)
- Atpalpha (Na pump alpha subunit): marker via orthology, IEA based on Atp12a (Rno)
- CG10104 (uncharacterized protein): marker via orthology, IEA based on Ren (Rno)
- CG10116 (uncharacterized protein): marker via orthology, IEA based on LIPG (Hsa)
- CG10163 (uncharacterized protein): marker via orthology, IEA based on LIPG (Hsa)
- CG10602 (uncharacterized protein): marker via orthology, IEA based on LTA4H (Hsa)
- CG13282 (uncharacterized protein): marker via orthology, IEA based on LIPG (Hsa)
- CG1492 (uncharacterized protein): implicated via orthology, IEA based on GGT1 (Hsa) | marker via orthology, IEA based on GGT1 (Hsa)
- CG15531 (uncharacterized protein): marker via orthology, IEA based on Scd (Rno)
- CG17134 (uncharacterized protein): marker via orthology, IEA based on Ren (Rno)
- CG17636 (uncharacterized protein): marker via orthology, IEA based on GGT1 (Hsa) | implicated via orthology, IEA based on GGT1 (Hsa)
- CG18258 (uncharacterized protein): marker via orthology, IEA based on LIPG (Hsa)
- CG18641 (uncharacterized protein): marker via orthology, IEA based on LIPG (Hsa)
- CG34355 (uncharacterized protein): marker via orthology, IEA based on THBD (Hsa)
- CG34448 (uncharacterized protein): marker via orthology, IEA based on LIPG (Hsa)
- CG4820 (uncharacterized protein): implicated via orthology, IEA based on Zbtb16 (Rno)
- CG4829 (uncharacterized protein): implicated via orthology, IEA based on GGT1 (Hsa) | marker via orthology, IEA based on GGT1 (Hsa)
- CG5026 (uncharacterized protein): implicated via orthology, IEA based on MTMR9 (Hsa)
- CG5162 (uncharacterized protein): marker via orthology, IEA based on LIPG (Hsa)
- CG5665 (uncharacterized protein): marker via orthology, IEA based on LIPG (Hsa)
- CG5863 (uncharacterized protein): marker via orthology, IEA based on Ren (Rno)
- CG6415 (uncharacterized protein): implicated via orthology, IEA based on Amt (Rno)
- CG6431 (uncharacterized protein): marker via orthology, IEA based on LIPG (Hsa)
- CG6661 (uncharacterized protein): implicated via orthology, IEA based on PUT2 (Sce)
- CG7140 (uncharacterized protein): marker via orthology, IEA based on G6pd (Rno)
- CG8112 (uncharacterized protein): implicated via orthology, IEA based on SOAT2 (Hsa)
- CG8507 (uncharacterized protein): implicated via orthology, IEA based on LRPAP1 (Hsa)
- CG8630 (uncharacterized protein): marker via orthology, IEA based on Scd (Rno)
- CG9701 (uncharacterized protein): marker via orthology, IEA based on Kl (Rno)
- CG9743 (uncharacterized protein): marker via orthology, IEA based on Scd (Rno)
- CG9747 (uncharacterized protein): marker via orthology, IEA based on Scd (Rno)
- chico (chico): marker via orthology, IEA based on Irs1 (Rno)
- csw (corkscrew): implicated via orthology, IEA based on Ptpn11 (Mmu)
- Cyp12a4 (Cytochrome P450 12a4): implicated via orthology, IEA based on Cyp27b1 (Rno)
- Cyp12a5 (Cytochrome P450 12a5): implicated via orthology, IEA based on Cyp27b1 (Rno)
- Cyp12b2 (Cytochrome P450 12b2): implicated via orthology, IEA based on Cyp27b1 (Rno)
- Cyp12c1 (Cytochrome P450 12c1): implicated via orthology, IEA based on Cyp27b1 (Rno)
- Cyp12d1-d (Cytochrome P450 12d1 distal): implicated via orthology, IEA based on Cyp27b1 (Rno)
- Cyp12d1-p (Cytochrome P450 12d1 proximal): implicated via orthology, IEA based on Cyp27b1 (Rno)
- Cyp12e1 (Cytochrome P450 12e1): implicated via orthology, IEA based on Cyp27b1 (Rno)
- Cyp301a1 (Cytochrome P450 301a1): implicated via orthology, IEA based on Cyp27b1 (Rno)
- Cyp49a1 (Cytochrome P450 49a1): implicated via orthology, IEA based on Cyp27b1 (Rno)
- Desat1 (Desaturase 1): marker via orthology, IEA based on Scd (Rno)
- Desat2 (Desaturase 2): marker via orthology, IEA based on Scd (Rno)
- Dys (Dystrophin): marker via orthology, IEA based on Dmd (Rno)
- EcR (Ecdysone receptor): marker via orthology, IEA based on Nr1h3 (Rno)
- ERp60 (Endoplasmic reticulum p60): marker via orthology, IEA based on Pdia3 (Rno)
- fabp (fatty acid binding protein): marker via orthology, IEA based on FABP4 (Hsa)
- Fad2 (Fad2): marker via orthology, IEA based on Scd (Rno)
- Fadd (Fas-associated death domain): marker via orthology, IEA based on Fadd (Rno)
- FASN1 (Fatty acid synthase 1): marker via orthology, IEA based on Fasn (Rno)
- FASN2 (Fatty acid synthase 2): marker via orthology, IEA based on Fasn (Rno)
- FASN3 (Fatty acid synthase 3): marker via orthology, IEA based on Fasn (Rno)
- fw (furrowed): marker via orthology, IEA based on SELP (Hsa)
- G6P (Glucose-6-Phosphatase): marker via orthology, IEA based on G6pc1 (Rno)
- Galphas (G protein alpha subunit s): implicated via orthology, IEA based on GNAS (Hsa)
- glob1 (globin 1): implicated via orthology, IEA based on HBB (Hsa)
- GlyT (Glycine transporter): marker via orthology, IEA based on Slc6a14 (Rno)
- Gpxl (Glutathione peroxidase-like): marker via orthology, IEA based on GPX3 (Hsa)
- HDAC3 (Histone deacetylase 3): marker via orthology, IEA based on Hdac3 (Rno)
- Hmgcr (HMG Coenzyme A reductase): implicated via orthology, IEA based on Hmgcr (Rno) | marker via orthology, IEA based on Hmgcr (Rno)
- Hnf4 (Hepatocyte nuclear factor 4): implicated via orthology, IEA based on HNF4A (Hsa)
- Ho (Heme oxygenase): marker via orthology, IEA based on Hmox1 (Rno)
- Hsc70-1 (Heat shock protein 70 cognate 1): marker via orthology, IEA based on Hspa8 (Rno)
- Hsc70-4 (Heat shock protein 70 cognate 4): marker via orthology, IEA based on Hspa8 (Rno)
- iav (inactive): implicated via orthology, IEA based on TRPV4 (Hsa)
- if (inflated): marker via orthology, IEA based on ITGAV (Hsa)
- InR (Insulin-like receptor): marker via orthology, IEA based on Igf1r (Rno)
- iPLA2-VIA (calcium-independent phospholipase A2 VIA): marker via orthology, IEA based on Pla2g6 (Rno)
- Jheh1 (Juvenile hormone epoxide hydrolase 1): implicated via orthology, IEA based on EPHX1 (Hsa)
- Jheh2 (Juvenile hormone epoxide hydrolase 2): implicated via orthology, IEA based on EPHX1 (Hsa)
- Jheh3 (Juvenile hormone epoxide hydrolase 3): implicated via orthology, IEA based on EPHX1 (Hsa)
- knk (knickkopf): marker via orthology, IEA based on THBD (Hsa)
- Lam (Lamin): implicated via orthology, IEA based on LMNA (Hsa)
- LamC (Lamin C): implicated via orthology, IEA based on LMNA (Hsa)
- Ldh (Lactate dehydrogenase): implicated, CEA (P{GD6887}unspecified) PMID:33683355
- List (Lithium-inducible SLC6 transporter): marker via orthology, IEA based on Slc6a14 (Rno)
- lok (loki): marker via orthology, IEA based on Chek2 (Rno)
- Mondo (mondo): marker via orthology, IEA based on Mlxipl (Rno)
- mor (moira): marker via orthology, IEA based on SMARCC1 (Hsa)
- nan (nanchung): implicated via orthology, IEA based on TRPV4 (Hsa)
- nbs (nbs): implicated via orthology, IEA based on NBN (Hsa)
- nec (necrotic): marker via orthology, IEA based on Agt (Rno) | implicated via orthology, IEA based on SERPINA12 (Hsa)
- Nos (Nitric oxide synthase): marker via orthology, IEA based on Nos1 (Rno) | implicated via orthology, IEA based on Nos3 (Rno)
- NPFR (Neuropeptide F receptor): marker via orthology, IEA based on Npy1r (Rno)
- Octbeta2R (Octopamine beta2 receptor): implicated via orthology, IEA based on ADRB2 (Hsa)
- Octbeta3R (Octopamine beta3 receptor): implicated via orthology, IEA based on ADRB2 (Hsa)
- P5CDh1 (delta-1-Pyrroline-5-carboxylate dehydrogenase 1): implicated via orthology, IEA based on PUT2 (Sce)
- P5CDh2 (delta-1-Pyrroline-5-carboxylate dehydrogenase 2): implicated via orthology, IEA based on PUT2 (Sce)
- Pdha (Pyruvate dehydrogenase E1 alpha subunit): implicated, CEA (P{GD12103}unspecified) PMID:33683355
- Pepck1 (Phosphoenolpyruvate carboxykinase 1): marker via orthology, IEA based on Pck1 (Rno)
- Pepck2 (Phosphoenolpyruvate carboxykinase 2): marker via orthology, IEA based on Pck1 (Rno)
- Pfk (Phosphofructokinase): implicated, CEA (P{GD1508}unspecified) PMID:33683355
- phu (phurba tashi): marker via orthology, IEA based on ALPL (Hsa)
- Pngl (PNGase-like): implicated via orthology, IEA based on Ngly1 (Rno)
- Prestin (prestin): marker via orthology, IEA based on Slc26a4 (Rno)
- Pten (Phosphatase and tensin homolog): implicated, CEA (P{NIG.5671R}unspecified) PMID:33683355
- Pu (Punch): implicated via orthology, IEA based on Gch1 (Rno)
- pyd (polychaetoid): implicated via orthology, IEA based on TJP2 (Hsa)
- PyK (Pyruvate kinase): implicated, CEA (P{GD16178}unspecified) PMID:33683355
- Rheb (Ras homolog enriched in brain): implicated, CEA (P{EP(-loxP)y<+>.UAS}Rheb<EP50.084-loxP>) PMID:33683355
- sad (shadow): implicated via orthology, IEA based on Cyp27b1 (Rno)
- Sirt1 (Sirtuin 1): implicated via orthology, IEA based on Sirt1 (Rno)
- Snmp1 (Sensory neuron membrane protein 1): implicated via orthology, IEA based on CD36 (Hsa), Cd36 (Rno)
- Snmp2 (Sensory neuron membrane protein 2): implicated via orthology, IEA based on CD36 (Hsa), Cd36 (Rno)
- Spn27A (Serpin 27A): marker via orthology, IEA based on Agt (Rno) | implicated via orthology, IEA based on SERPINA12 (Hsa)
- Spn28B (Serpin 28B): marker via orthology, IEA based on Agt (Rno)
- Spn28Da (Serpin 28Da): marker via orthology, IEA based on Agt (Rno)
- Spn28Db (Serpin 28Db): implicated via orthology, IEA based on SERPINA12 (Hsa)
- Spn28Dc (Serpin 28Dc): implicated via orthology, IEA based on SERPINA12 (Hsa), Serpine1 (Rno)
- Spn28F (Serpin 28F): marker via orthology, IEA based on Agt (Rno)
- Spn31A (Serpin 31A): marker via orthology, IEA based on Agt (Rno) | implicated via orthology, IEA based on SERPINA12 (Hsa)
- Spn38F (Serpin 38F): marker via orthology, IEA based on Agt (Rno)
- Spn42Dc (Serpin 42Dc): marker via orthology, IEA based on Agt (Rno)
- Spn42Dd (Serpin 42Dd): marker via orthology, IEA based on Agt (Rno)
- Spn43Aa (Serpin 43Aa): implicated via orthology, IEA based on SERPINA12 (Hsa) | marker via orthology, IEA based on Agt (Rno)
- Spn47C (Serpin 47C): marker via orthology, IEA based on Agt (Rno) | implicated via orthology, IEA based on SERPINA12 (Hsa)
- Spn53F (Serpin 53F): implicated via orthology, IEA based on SERPINA12 (Hsa) | marker via orthology, IEA based on Agt (Rno)
- Spn55B (Serpin 55B): marker via orthology, IEA based on Agt (Rno)
- Spn88Ea (Serpin 88Ea): marker via orthology, IEA based on Agt (Rno)
- Spn88Eb (Serpin 88Eb): marker via orthology, IEA based on Agt (Rno) | implicated via orthology, IEA based on SERPINA12 (Hsa)
- SREBP (Sterol regulatory element binding protein): implicated via orthology, IEA based on SREBF1 (Hsa) | marker via orthology, IEA based on Srebf1 (Rno)
- srl (spargel): marker via orthology, IEA based on Ppargc1a (Rno)
- Tehao (tehao): marker via orthology, IEA based on Tlr2 (Rno)
- Tl (Toll): marker via orthology, IEA based on Tlr2 (Rno)
- Toll-9 (Toll-9): marker via orthology, IEA based on Tlr2 (Rno)
- Tsf2 (Transferrin 2): marker via orthology, IEA based on TF (Hsa)
- Ythdf (YTH N6-methyladenosine RNA binding protein): implicated via orthology, IEA based on PHO92 (Sce)
- Zw (Zwischenferment): marker via orthology, IEA based on G6pd (Rno)
